Phenotype: area postrema
Species: Danio rerio
Database: ZFIN single-gene phenotypes, by affected structure or process
Description: An area of medulla oblongata, outside the blood-brain barrier.  The apical terminals of the neurons are, in a strategic location either to monitor the chemical constitution of the plasma or to release neurogenic substances into the general circulation.
Identifier: ZFA:0005146
Parent terms: is a anatomical entity; is a portion of tissue; part of medulla oblongata
Aspect: zebrafish anatomy

Genes whose perturbation gives this phenotype (1):
- hrh3 (histamine receptor H3): (calcium ion transport into cytosol decreased occurrence) hrh3<uol1/uol1>; jf4Tg ZDB-PUB-200804-2
